Curated Gene Ontology annotations of one organism
Evidence codes: IDA direct assay; IEP expression pattern

extracellular region (cellular component, GO:0005576)
- P80407 (Defensin): located in, IDA
- P80411 (Metalnikowin-3): located in, IDA
- P80408 (Metalnikowin-1): located in, IDA
- P80409 (Metalnikowin-2A): located in, IDA
- P80410 (Metalnikowin-2B): located in, IDA

defense response to Gram-negative bacterium (biological process, GO:0050829)
- P80407: involved in, IEP
- P80411: involved in, IEP
- P80408: involved in, IDA
- P80409: involved in, IEP
- P80410: involved in, IEP

Organism: Palomena prasina
